# gga-miR-12229-3p

Organism: Gallus gallus
Source: miRDB v6.0
Method: targets predicted by MirTarget, scored from 50 to 100; a score above 80 is most likely real

Predicted targets, score 80 to 90 (2):
ERBIN SAMD10

Transcript models since retired from RefSeq, score 80 or more (5):
- XM_004947117
- XM_015277606
- XM_015277608
- XM_015277610
- XM_425711
